Gene list: release of cytochrome c from mitochondria
Species: Homo sapiens
Database: Harmonizome dataset GO Biological Process Annotations 2025
Description: The process that results in the movement of cytochrome c from the mitochondrial intermembrane space into the cytosol, which is part of the apoptotic signaling pathway and leads to caspase activation. (Gene Ontology, GO_0001836)
Link: http://amigo.geneontology.org/amigo/term/GO:0001836
Set type: biological process
Association: gene-biological process associations from curated gene annotations
Measurement: association by literature curation

Genes (18):
BAD, BAK1, BAX, BBC3, BCL2, BCL2A1, BCL2L1, BCL2L10, BCL2L2, BID, BOK, CLU, FZD9, GGCT, MCL1, REXO2, SOD2, TIMM50
